nuclear membrane fusion involved in karyogamy
Saccharomyces cerevisiae S288C, Gene Ontology annotations

The joining of 2 or more lipid bilayer membranes that surround the nucleus during the creation of a single nucleus from multiple nuclei.

Identifier: GO:0048288
Parent terms: is a nuclear membrane fusion; part of karyogamy
Aspect: biological process
Evidence codes: IEA electronic annotation; IMP mutant phenotype

Genes annotated directly (2):
- KAR5 (Kar5p): involved in, IEA
- PRM3 (pheromone-regulated protein PRM3): involved in, IMP PMID:19297527
